Organism: Sus scrofa
Source: TISSUES (Jensen lab), experiments channel; confidence from 1 to 5 (part 3 of 3)
Aspect: BrendaTissueOBO

Genes annotated directly: confidence 2, Aarhus, continued:
PMPCB, PNCK, PNN, PNPLA2, PNPLA8, PNPO, PNRC1, POLD4, POLDIP2, POLG, POLR1D, POLR2B, POLR2E, POLR2G, POLR2I, POLR2K, POLR3D, POMGNT1, POP7, POPDC3, PPA1, PPA2, PPFIBP1, PPIA, PPIB,
PPID, PPM1A, PPM1B, PPM1G, PPM1J, PPM1L, PPP1CA, PPP1CB, PPP1CC, PPP1R12B, PPP1R14B, PPP1R14C, PPP1R3B, PPP1R3C, PPP1R3D, PPP2CA, PPP2CB, PPP2R1A, PPP2R2A, PPP2R3A, PPP2R5A, PPP2R5C, PPP3CA, PPP3CB, PPP5C,
PPP6C, PPP6R1, PPP6R2, PPT2, PPTC7, PQBP1, PRADC1, PRCC, PRDX1, PRDX2, PRDX3, PRDX4, PRDX6, PREB, PREP, PRKAA2, PRKAB2, PRKACA, PRKAG1, PRKAG3, PRKAR1A, PRKAR2A, PRKCA, PRMT1, PRMT7,
PRNP, PROB1, PRORP, PRPF19, PRPF8, PRR13, PRRC2A, PRSS23, PRXL2B, PSAP, PSENEN, PSMA1, PSMA2, PSMA3, PSMA4, PSMA5, PSMB4, PSMB6, PSMB7, PSMC1, PSMC2, PSMC3, PSMC5, PSMC6, PSMD1,
PSMD11, PSMD12, PSMD13, PSMD14, PSMD3, PSMD4, PSMD6, PSMD8, PSME3, PSME4, PSMG4, PTDSS1, PTGES2, PTGES3, PTGR2, PTOV1, PTPA, PTPN11, PTPN21, PTPN4, PTRH2, PTS, PURA, PVALB, PWWP3A,
PYGO1, PYURF, QKI, R3HDM1, R3HDM2, RAB10, RAB11B, RAB14, RAB1A, RAB24, RAB28, RAB2A, RAB3GAP2, RAB5A, RAB6A, RAB7A, RABAC1, RABEP1, RABGAP1, RABGGTA, RABL6, RAD21, RAD23B, RAF1, RALA,
RALBP1, RALY, RAMP2, RAN, RANBP1, RANBP3, RANGRF, RAP1A, RAP2C, RAPGEF1, RARS1, RASSF8, RBBP7, RBFOX1, RBM10, RBM17, RBM24, RBM3, RBM38, RBM39, RBM42, RBM5, RBM8A, RBMX, RCAN1,
RCN2, RCSD1, RDX, REEP5, RELA, RETREG2, REX1BD, REXO2, RFC5, RGCC, RGMA, RGMB, RGPD4, RGS5, RHEB, RHOA, RHOB, RHOBTB1, RHOBTB3, RHOC, RHOG, RHOQ, RILP, RILPL1, RING1,
RIOK3, RMDN1, RMND5A, RNASEH1, RNASEH2C, RNASEK, RNF10, RNF11, RNF122, RNF123, RNF14, RNF144B, RNF145, RNF146, RNF149, RNF157, RNF170, RNF19B, RNF4, RNF5, RNF7, RNFT1, RNPEPL1, RNPS1, ROCK2,
ROMO1, RORA, RPIA, RPL14, RPL18, RPL18A, RPL27A, RPL29, RPL3, RPL32, RPL35, RPL36AL, RPN1, RPN2, RPP21, RPP25L, RPRD1A, RPS13, RPS15, RPS17, RPS19, RPS21, RPS23, RPS6KA2, RPS6KA3,
RPS6KB2, RRAGA, RRAGC, RRAS, RRS1, RSC1A1, RSRC2, RTF1, RTF2, RTRAF, RUSC2, RUVBL1, RWDD1, RWDD4, RXRG, RXYLT1, S100A1, S100A10, S100A11, SAE1, SAFB, SAMD4A, SAMD4B, SAP18, SAR1A,
SAR1B, SARAF, SARNP, SARS1, SART1, SAT1, SAV1, SBDS, SBF1, SCAF1, SCAF11, SCAMP3, SCAND1, SCARB2, SCCPDH, SCN1B, SCN4A, SCN4B, SCNM1, SCRN3, SDCBP, SDF4, SDHAF2, SDHB, SDHC,
SDHD, SEC13, SEC23A, SEC24C, SEC61B, SEC61G, SEC62, SELENOF, SELENOK, SELENOM, SELENOO, SELENOP, SELENOT, SEM1, SEMA4D, SEMA6C, SENP3, SENP6, SEPTIN2, SEPTIN6, SEPTIN7, SEPTIN8, SERINC1, SERINC2, SERP1,
SERPINB6, SERPING1, SERPINH1, SERTAD1, SESN1, SET, SETD3, SETD7, SF3A1, SF3A3, SF3B1, SF3B2, SF3B6, SGCA, SGCD, SGCG, SGTA, SH3BP5, SH3GLB1, SHISA2, SIRT2, SIX1, SIX2, SLA-11, SLA-2,
SLA-DQA, SLA-DQB1, SLA-DRB1, SLAIN2, SLC12A2, SLC16A1, SLC16A3, SLC16A5, SLC25A11, SLC25A12, SLC25A20, SLC25A25, SLC25A28, SLC25A34, SLC25A39, SLC27A1, SLC29A1, SLC35A4, SLC35B1, SLC37A4, SLC38A3, SLC3A2, SLC41A3, SLC43A2, SLC44A1,
SLC44A2, SLC49A4, SLC60A2, SLC6A8, SLC7A2, SLC7A8, SLC9A2, SLMAP, SLTM, SMAD4, SMARCA2, SMARCD3, SMC1A, SMG5, SMIM11, SMIM13, SMIM15, SMIM26, SMIM7, SMIM8, SMS, SMTNL2, SMYD1, SMYD2, SNAPIN,
SNF8, SNRNP25, SNRNP27, SNRNP70, SNRPC, SNRPD3, SNRPE, SNRPF, SNTB1, SNU13, SNUPN, SNX12, SNX21, SNX3, SNX5, SNX9, SOD1, SOD2, SON, SORBS1, SOX6, SPARCL1, SPATA24, SPCS1, SPCS2,
SPCS3, SPG7, SPPL2A, SPR, SPRYD7, SPSB3, SPTB, SPTBN1, SRF, SRP68, SRP9, SRPK3, SRPRA, SRRM2, SRRT, SRSF1, SRSF11, SRSF2, SRSF3, SRSF4, SRSF6, SRSF9, SS18L2, SSB, SSPN,
SSR1, SSR2, SSR3, SSRP1, SSU72, ST13, ST3GAL3, ST6GALNAC4, ST6GALNAC6, STARD7, STAT3, STAT5B, STAU1, STAU2, STBD1, STIM1, STIP1, STK11, STK25, STOML2, STRAP, STRN4, STT3B, STUB1, STX16-NPEPL1,
STYX, SUCLA2, SUCLG2, SUGCT, SUGT1, SUMO2, SUMO3, SUN2, SUPT3H, SUPT4H1, SUPT6H, SVIL, SYAP1, SYNCRIP, SYNJ2BP, SYNPO2L, SYPL1, SYPL2, SYS1, SZRD1, TAB2, TACC2, TADA2B, TAF11, TAF12,
TAF15, TAF1D, TAF7, TAGLN, TAGLN2, TALDO1, TARDBP, TAX1BP1, TBC1D10B, TBC1D17, TBCA, TBCB, TBX15, TCF25, TCP1, TEAD1, TEAD4, TERF2IP, TESK1, TEX2, TEX261, TEX9, TFAM, TFDP1, TFG,
TFPI2, TFRC, TGFB2, TGFBR2, THAP11, THAP12, THAP7, THOC7, THRA, THUMPD1, THY1, THYN1, TIAL1, TIMM10B, TIMM17B, TIMM44, TIMM50, TIMP1, TIMP2, TIMP3, TLN1, TLN2, TM4SF1, TM6SF1, TM9SF2,
TMA7, TMBIM1, TMCC1, TMCO1, TMED10, TMED2, TMED4, TMED5, TMED7, TMED9, TMEM106B, TMEM109, TMEM120B, TMEM126B, TMEM127, TMEM131, TMEM140, TMEM167B, TMEM170B, TMEM182, TMEM185A, TMEM203, TMEM242, TMEM248, TMEM258,
TMEM259, TMEM263, TMEM38B, TMEM52, TMEM59, TMEM9B, TMSB10, TMX2, TMX4, TNFRSF12A, TNIP1, TNKS2, TNNI3, TNPO1, TNPO3, TOMM20, TOMM22, TOMM40, TOMM6, TOMM70, TOP1, TOR1AIP1, TOX4, TP53INP2, TPM4,
TPP2, TPRG1L, TPRKB, TRAF2, TRAK1, TRAM1, TRAP1, TRAPPC13, TRAPPC2B, TRAPPC2L, TRAPPC5, TRIAP1, TRIM45, TRIM63, TRIM8, TRIP10, TRIR, TRMT112, TRMT1L, TRPC4AP, TSC22D1, TSC22D3, TSG101, TSLIG3A, TSN,
TSPAN13, TSPAN17, TSPAN3, TSPYL1, TSR2, TSR3, TST, TTC1, TTC7B, TTLL12, TUBA1A, TUBA4A, TUBB, TUBGCP2, TUFM, TWF2, TXLNB, TXN, TXN2, TXNDC15, TXNDC17, TXNIP, TXNL1, TXNL4A, UBA1,
UBALD1, UBALD2, UBAP1, UBAP2, UBC, UBE2A, UBE2B, UBE2D4, UBE2E2, UBE2H, UBE2I, UBE2J2, UBE2L3, UBE2N, UBE2Q1, UBE2V1, UBE3A, UBE3B, UBE3C, UBFD1, UBL7, UBP1, UBQLN1, UBQLN4, UBR2,
UBR3, UBR4, UBTD1, UBXN2A, UBXN4, UBXN6, UCHL1, UCHL3, UCP3, UFC1, UFD1, UGP2, UHMK1, ULK1, ULK2, UNC45B, UQCC2, UQCC3, UQCRC2, UQCRFS1, URM1, UROD, UROS, USF2, USO1,
USP10, USP11, USP13, USP19, USP2, USP24, USP25, USP28, USP47, USP5, USP7, USP9X, UTP11, UTP3, UXS1, UXT, VAMP2, VAPB, VBP1, VCL, VCP, VDAC3, VEGFA, VEGFB, VGLL2,
VIM, VKORC1, VLDLR, VMA21, VPS26A, VPS28, VPS29, VPS36, VPS4A, VPS51, VPS72, VTI1B, VWF, WAC, WBP11, WBP2, WDR13, WDR26, WDR45, WDR55, WDR77, WDR82, WDR83OS, WDTC1, WIPF3,
WIPI1, WNK1, WNK2, WRNIP1, WSB1, WSB2, WTAP, WWP1, XBP1, XIAP, XK, XTBD1, YARS1, YIPF3, YKT6, YTHDF2, YWHAB, YWHAG, YWHAH, YWHAQ, YWHAZ, Z4YP56_PIG, ZBTB16, ZBTB18, ZBTB44,
ZBTB47, ZBTB7A, ZBTB7B, ZC3H11A, ZC3H15, ZDHHC3, ZER1, ZFAND3, ZFAND5, ZFAND6, ZFP36L1, ZFP36L2, ZFTRAF1, ZHX1, ZHX2, ZMAT2, ZMYND11, ZNF134, ZNF146, ZNF207, ZNF24, ZNF277, ZNF503, ZNF511, ZNF664,
ZNF75D, ZNF768, ZNG1, ZRANB1, ZRANB2, ZYG11B

Genes annotated directly: confidence 0, Aarhus (1740):
ARSB, ZNF236, MYO6, XYLT1, CROCC, LOC110255204, DCAF17, OSBPL8, TAF1C, VPS37D, SFRP5, PDIA5, ARMC7, HSPA12A, ANOS1-2, ZNF689, IMPDH1, VPS53, CSTF2T, PLCE1, LRTM1, NR4A2, THBS3, ADAMTSL4, MTF2,
SLC35B3, HCN4, PTRH1, LOC100620532, KIAA0040, C9orf64, HOXD3, SGMS2, TOR3A, PPARG, TET1, LOC100625711, FGD5, FKBP14, RSPO3, UBN2, KHDRBS3, ITGB2, SMAD6, FBXL6, SLC26A2, MSANTD4, B3GLCT, GUCY1A1, OSBPL5,
CCSAP, R3HCC1L, N4BP3, PCYT1B, NOSTRIN, SLC9A1, GCNT3, ZNF34, THAP9, ATM, PHLPP1, TMEM181, PCDH17, LCORL, FMO2, SUSD1, CEP89, PHKG2, WDR48, ZBTB2, ATP7A, SNX30, FUCA2, IL15RA, TIPIN,
SKA3, PRKDC, CMTM7, BAZ2B, MID1, ARID5B, KRI1, UNC5B, STXBP5, PAICS, COBLL1, PORCN, IFT88, MBTPS2, S1PR2, NR2F1, FBXO48, UNKL, FRMD4B, PAK4, IZUMO4, METTL21C, DPP4, SERGEF, KLHL26,
C17orf80, SPSB4, ARHGEF33, ACAP3, LOC641352, BBS4, CFAP96, KIRREL1, LAD1, GTPBP4, SMUG1, PPIL1, C11orf95, PARP4, RAD54L2, C14H12orf43, RPP40, YEATS4, WDR4, ZC2HC1A, PLEKHM1, ST3GAL4, ACTR5, RGS7, INPP5J,
DHCR7, EML4, LOC100739719, ASAP2, DRC4, GPATCH1, PRRG2, MPPED2, HAUS6, CCDC110, PLEKHO1, MGA, NBEA, PFKFB2, LOC100525275, CPLANE1, PIGZ, PLA2G6, ZNF572, POSTN, ZNF496, CRABP1, CD3D, TMEM138, TANC1,
POLI, NKRF, KCNJ8, TUSC3, MMP23, ZNF568, RAI14, DDAH1, LIMK2, CRACD, ALG10, AREL1, FBXW8, RECQL, FGF1, POLD1, JAK3, BOLL, C2orf76, NUMBL, LOC100523310, LRP4, FRS2, PLXNA2, NVL,
LIN9, NPPC, SLC35F1, B3GALNT1, CWF19L1, ANAPC1, PPP1R13B, ADAMTS10, PMM1, EEIG2, DENND6A, RNLS, RGS2, C15H2orf69, HSD17B7, DACH1, ZEB2, LRRC32, VPS33A, DNAL4, ASF1A, CD38, TMTC3, SYNJ1, HPX,
SYNE3, ABL2, ROM1, MEGF9, PARP11, INTS9, OAS2, ZNF449, RSAD2, GART, ITGB3, PPFIA4, PIGS, PRSS12, LOC100517161, ARHGAP27, UBD, DMAC1, HEATR5B, PHF13, SMC2, CPLX1, IFT27, DYNC1I1, ZNF606,
UIMC1, GC, SLC38A9, SLC30A7, FZD6, SEMA5A, RAB34, GEM, ARID5A, JAM2, ZNF565, LSS, PYROXD1, ARHGEF9, NOP9, KIF3A, SULF2, N4BP2, LPCAT4, FAIM, SOX17, SCAMP5, MINPP1, RPS6KA5, TMOD2,
CXCL16, HES2, CAP1, PUS10, SESTD1, YIPF1, TP73, ZIC4, ITGA11, FAM110B, GFPT2, ZNF438, POLR3B, FBXL7, SNAPC1, ZNF70, PGAP4, MAPKBP1, TEK, GRIK2, TM4SF18, SLC25A15, TUBD1, CYP1A1, BMP4,
HRG, ZNF410, ZNF317, PURG, MAB21L1, SLC45A4, GALNT18, FBXO8, MYMK, USP32, MEOX1, NEIL2, EARS2, WDR37, PRKAR2B, NCAPD3, TRIM65, MTFR1, ARHGAP12, EIF2AK3, WDR19, EOGT, LOC100521069, HCN1, PPP1R21,
VTI1A, POLR3G, LOC106510645, URB2, MCPH1, GPT2, OTOR, MCM8, PTGS1, RBM45, ANXA8, NAAA, TOE1, LOC100513741, C1QTNF6, DOCK7, TNFAIP3, SRCIN1, BGLAP, C9, ZC4H2, WDR76, TNFRSF19, LRIG3, C16orf58,
LPP, CBARP, ZNF35, ITGA9, C2CD3, NFKBIZ, ATRIP, DBR1, FLRT2, GJB1, SPHK1, ZNF789, PIBF1, TMED3, ABCA9, TBC1D31, OGG1, WASF3, LARP6, TPMT, IFI44, SARS2, DPY19L3, TPX2, MAN2A1,
SNED1, TRIM21, PRRX1, PIP4P1, ZUP1, ARHGAP23, TADA1, PLAGL1, FAM180B, DNAJC27, CDCA4, AQP11, TMEM107, RNF135, PTBP3, CDC25B, LOC100626247, DDX52, PHF21A, FMO4, BANP, DND1, RBPMS, HOXB3, NSUN3,
PHACTR4, TMEM145, PUSL1, BRAT1, CLEC2B, PIK3C2A, ERN1, MS4A2, GM2A, DRAM2, CHRD, MIIP, C1QTNF4, ENPP2, AFG1L, EPB41L1, TMED8, LHFPL2, C8orf34, SYCE2, OFD1, NFKB1, STK10, GPC6, ESRRG,
GAP43, SLC25A27, PMP2, APLP1, FICD, COX18, MANEA, MFNG, ELAC1, CTTNBP2NL, ZDHHC2, PRKD1, ALDOB, SAAL1, SLCO2B1, KCTD18, ELANE, DOK1, TOM1L1, MASP2, SLC31A1, TGM1, LCOR, EXOC6, PEX11A,
GABARAP, GSTA4, MAP1A, CEACAM16, MSH2, NUDT5, MYOF, I3L9Z6_PIG, GPA33, SDC1, RNF139, STK35, FKBPL, F1RMA5_PIG, LOC102161654, NFATC2IP, WDCP, KIF13B, ERMARD, FRYL, PIM1, FXYD2, CPSF4, DDX10, FRMD3,
HYAL3, RAPGEF6, MTMR4, CENPH, HOXB4, MASP1, CIDEC, ZNF502, B9D2, PRMT9, SCARF2, TOMM34, SLC30A6, TMC7, FLI1, ZBTB20, SDCCAG8, ZNF175, DYNC2I1, MAN1A1, SMARCD1, SRGAP2, GATM, TNS3, ZNF514,
VPS26C, AMIGO2, BST1, WIPF1, C11orf52, IFT122, FASTKD3, PEX12, SIRAL1, ZNF250, DIS3, FER, AADAT, MFAP2, GAS2L1, DDX31, HIVEP1, PCGF6, OSBPL7, DRC8, RGS14, MAD2L1, TMEM192, PGAP3, STING1,
ZNF133, SPRTN, HAUS1, ZNF397, ARMC5, MSC, FRS3, MRAS, CAMKK2, NUP42, SFTPA1, CGREF1, SIMC1, RALGPS1, FHIP1A, SERPINA3-2, FAM76B, IRF1, NCALD, FERMT3, THAP6, FUZ, IFFO2, MBLAC2, NAGLU,
IL33, IFT52, CHST12, HOXA3, USP31, ITFG2, DIP2B, PAMR1, IL10RA, GGT5, PALB2, MXD3, PHLDA1, ZNF821, NOVA1, FAM102A, ALG11, BCKDHA, I3LKY7_PIG, SLC9A7, ADGRA2, FGG, DMTF1, ANKS1A, SDC3,
TSEN2, RNF2, CEP131, ZNF668, NICOL1, DSN1, KANSL1L, CHST7, NAV2, RNF227, OSR1, ALG12, CILK1, DGKA, TICAM2, PIKFYVE, CEP97, DENND3, CXCL2, IQCB1, PANX2, DCLRE1A, SORCS2, TARBP1, TENT5B,
MLH1, TAF6L, STOML1, GDAP2, PLXNA3, SESN3, MAMDC2, NUP210, VMAC, KCTD13, HGSNAT, GNLY, NSUN6, AGTRAP, ADPRM, ERCC6, NAPEPLD, SPATA20, ZNF385D, ASAP1, CLCF1, KIAA0754, DGUOK, ZFHX4, SLC2A3,
NFATC2, SLC36A1, CASP10, S100A2, GMCL1, CHPF2, CAMK2N1, A0A287A0S5_PIG, PPP1R16B, INSIG1, CHD6, ARL11, CH25H, TTF1, GCK, PSD3, RIGI, FBXO6, MRC1, CIT, NUP160, MAP3K5, FPGT, MAN1C1, IL16,
HVCN1, COL16A1, C4orf46, METTL2A, SLC38A5, PXMP4, EBF2, BAZ1A, ERMP1, AVL9, P3H4, ODF2, TAL1, LOC106504545, ATR, DNASE2, LYPLAL1, APTX, DCBLD2, ZNF516, ZBTB24, IKZF2, IFITM1, NCKAP5L, LRRC40,
FBXL19, CA2, RUBCNL, RAB4A, GPATCH11, PRR14L, CASP6, ARHGEF17, C15orf39, CEPT1, CEP76, SLC35E2, KCNMA1, NRTN, LMBR1, ZNF135, GGT7, PTPRK, TUBGCP4, LOC100510975, RYR3, LOC100524609, KRT8, ITGAM, NIF3L1,
LOC100627762, NBEAL1, CCL2, GSDMD, I3LFU3_PIG, PRRX2, FAM234B, DYRK3, ZNF674, ART4, TREX2, CLIP2, POU3F1, DHX35, FAS, HGH1, ACKR2, ITGB4, HBM, ZNF662, PI4K2B, CMTR1, C8orf37, F1SUY3_PIG, PRKCE,
VANGL1, BAG4, RHBDF2, UCP2, CEP164, CCDC66, POLR2J, TENT5A, CCDC34, LOC100738134, FAM161B, SMARCAD1, CNTROB, BACE2, FDXR, PHLDA2, PIK3CB, SNX15, PIGL, YME1L1, YPEL1, MYO19, MICAL1, PTN, DGKE,
KCNE3, PYROXD2, SPINT2, RCE1, DNAJC24, SLC23A2, TUBB1, PRKCD, INTS14, CA13, CLIC2, CTDSPL2, TTC5, MIEF1, CHKA, SYDE1, LOC102164650, CSNK1G3, NR2C1, CFAP70, RASGRP2, CTPS1, STIM2, MAP3K1, FAAP100,
AMBP, FAM151B, PCSK5, KCTD4, RTP3, LRRK1, IFIT2, ALG2, ZNF467, ZDHHC17, USP37, DPH6, KCTD11, CITED1, KBTBD3, GNG2, TYW5, PRRT1, ZNF567, AGA, OCLN, KCNJ3, SLC12A7, GPR153, GUCY1B1,
TBC1D5, DPY19L1, BCR, DUSP14, K7GRN6_PIG, ESRRB, RAD52, ALG1, CEMIP2, ZNF2, BLTP3B, MAP1S, CDK2, A0A5G2QST0_PIG, KLHL3, CCDC141, DSE, MARCHF3, PPIP5K2, CNOT6, ZMAT3, RUBCN, ANKRD37, SMG9, SLC12A6,
STK17B, SNX25, I3L9K8_PIG, I3LCT9_PIG, KATNB1, FIZ1, SLC7A1, RFX5, ALG9, BASP1, EFCAB8, JPH3, SEMA6A, ZNF461, TMEM9, POMC, MIER2, ZNF18, CYSLTR2, RPE, EEF1E1, NUP107, TGFB3, CHST15, MYL6,
TSPAN11, MAST4, GCC1, S100A14, MSMB, ARL4A, ZKSCAN8, LOC102167351, FADS3, SEMA6D, ZNF398, IZUMO1, RHBDD1, LRRC14, STC2, CDKN3, FXYD5, PYCR2, LPIN3, SIKE1, SUPV3L1, TMEM51, SEC23B, IFT140, ZNF653,
APOA2, RIN3, PLEC, SQOR, PCP4L1, PXDN, LRRK2, NRSN1, PRXL2C, CFAP206, TEX10, ODF2L, NDOR1, DENND2B, USP22, HDAC11, TRANK1, REV3L, TMEM44, FGR, SYNE4, FNDC1, AKAP5, MGAT3, PIK3R2,
AHR, CCDC86, CSRP2, XPO5, PHETA1, ABHD18, ZSWIM6, VAV2, DHX34, KHNYN, MCUR1, LGALS9, MIOX, ADAP2, SNAI2, SLC5A3, GABPB1, TAF10, DIPK2B, TKFC, ZNF23, PLTP, PHF21B, MITD1, CENPW,
DEF6, SRRD, GNB5, FAM167B, ATP6V1G2, I3LAX9_PIG, SHE, NFATC4, WDR54, SYT11, BBS2, LEMD3, MTHFSD, LIPG, SFRP1, HES4, CCDC122, SALL2, CEP192, PTPN6, CENPI, PRELID2, PSTK, EDEM1, PLEKHA3,
DNAJC16, RABEPK, CYP4F8, CCNE1, TMEM260, SATB1, TPCN2, EMB, PIDD1, TLK1, DIXDC1, ACCS, SIGMAR1, PTPRC, TAGLN3, LOC110256581, BCORL1, GINS2, PNKD, DTX4, METTL25, GCFC2, APAF1, C2, SS18,
ALDH1B1, CLMP, ADAMTSL2, OXTR, LYN, CCL5, PRIM1, ATG4C, FAM111A, ZNF710, PRKCZ, NPC1, PML, RIPOR1, INVS, TRMT11, RAB3IP, DHX37, SERAC1, PCDH12, OLFML1, PROSER2, CEP170B, MTAP, ADAMTS9,
COL8A2, FCN2, PRX, USP33, HS2ST1, GK, L1CAM, RAB31, ZBP1, DYNC2I2, BCDIN3D, A0A5G2QXZ6_PIG, ITPKC, LOC100523964, TRIM25, PCYOX1L, TRAF3, EREG, VSTM4, CMPK2, DSTYK, NUP205, ADCY4, INTS2, SMPD2,
ATXN3, DZANK1, SLC37A1, SLC35A2, ZNF518A, TIMP4, LOC100737821, FPGS, CPPED1, SHROOM4, NAP1L2, GLIPR2, FGD1, KCNK7, C18orf54, EDNRB, NOL8, MAP3K2, F2, CCDC82, NFKBIE, MNDA, MINDY3, TTC27, WDR35,
HS3ST5, HIPK4, B3GNT5, SC5D, WEE1, GPR34, A0A287BS73_PIG, DHRS13, PLLP, NMNAT2, TNFAIP8, MOV10, MATCAP2, ASB7, UGGT1, HDAC10, TMCC3, PTH1R, GPM6A, ZNF713, METTL15, RPL22L1, NCKIPSD, ZWILCH, RNF217,
TRAF3IP2, GLCE, FES, PPCS, VSIG1, IL4I1, ZNF333, BOC, CEP104, MTHFR, DOP1B, TREX1, FMNL1, WFDC3, JADE3, ZFP30, VCAN, RIPK3, EXTL2, NIM1K, UBE2T, NEK1, CD48, TOGARAM1, DTNB,
L3MBTL3, SLC68A1, SNCA, VAC14, PLA1A, ACACA, FAM53C, LOC100516085, TMEM63A, GALE, ITIH3, RIPOR3, ADAMTS15, AIF1, C19orf38, PARP9, EMILIN3, SLC39A4, SLC30A1, FGF18, ZNF613, RAPGEF5, AFG2A, SIRT4, COL21A1,
SYDE2, PARD3B, POMT2, CFI, GALT, PEX1, C12orf66, KCNN1, LOC100737060, PDSS1, RBKS, RASGRF2, F1S9F7_PIG, SMAD7, CEP57L1, CCK, C2orf88, THPO, GREB1L, SPRED2, CDK19, NT5E, NPAT, SDS, KRR1,
TRIM4, CDC14A, HES6, CFP, SLC35D2, GFRA2, EXD2, KDM6B, TMEM268, GTF3A, HPS5-2, TBC1D10A, ANGPT1, PPWD1, EML3, DDHD1, GNRHR2, CSPP1, ESR1, L3MBTL2, PEX6, CFAP97, INMT, F1RK65_PIG, SMAD2,
FKBP7, SOX13, LRRC8C, GAREM2, ICE2, ZNF575, GABPB2, ZDHHC1, ORC3, EDNRA, ZBTB48, DENND1A, ZNF263, POGLUT2, FARP2, BICRA, SLC33A1, CD200R1, SELENOI, ZNF608, PLXNB1, SH3RF1, WDR89, ZNF671, PHF23,
STMN2, FAM114A1, ENTREP3, ADAP1, GALC, LOC100519098, IGSF8, LOC100736569, SNAPC5, C5AR1, TRUB1, TMEM53, CCDC68, CEP135, PAG1, FAM227B, F1S0K0_PIG, NSL1, IL27RA, BDH2, HMGCR, XPR1, SUCO, NOL6, INCENP,
SMG8, CRYBG1, CHML, SERPINE2, ZNF408, AXIN2, CYRIA, SLC25A16, ARHGEF1, PLEKHN1, NUP133, SHPRH, ARHGEF37, TRIM35, RADIL, CRABP2, MED26, ATL3, DMP1, ARHGAP25, TBX2, ADAMTS2, KCNAB1, HIGD1B, YEATS2,
LOC100737113, PKMYT1, PACC1, LOC100513346, TBC1D8, LVRN, SHLD2, SLC18B1, CLN8, LRRC8B, TBPL1, SPTLC1, ZNF382, ZNF646, TXNRD3, PPM1M, PIP4K2C, PIAS3, SLC27A3, ATAT1, SLC12A9, SLC29A3, TRMT2B, SLC1A4, TJAP1,
FNBP1, CATSPER2, PPP1R9A, FCER1A, LRATD1, ZNF558, TEDC2, PANK1, GPR108, IFT172, EFCC1, ANKRD24, CEP162, HSD17B11, SYP, HLTF, APOC2, SLC25A32, CORO2B, GPATCH4, C3H16orf96, LRSAM1, ZNF786, PNP, ORC5,
FANCE, MX2, SLC9A9, QTRT1, LCMT2, TSGA10, C2CD2, K7GSB8_PIG, CHAF1A, LUZP1, CLEC11A, POLR3C, NUDT19, C21orf91, SLC35H1, SLC22A17, G2E3, VSNL1, ZFYVE19, MORN4, SOCS1, SPTLC2, I3L7W9_PIG, VASH2, MSX1,
RABEP2, LAT2, CIITA, LRRN1, TMEM177, LRBA, SPG11, CSNK1G1, KLRK1, LOC100525027, CCN3, POLA2, GIMAP6, CEP44, HOXA4, TAX1BP3, NCAPD2, WARS2, CENPP, KATNIP, TMLHE, SLC2A8, ACAP2, ACHE, LRCH1,
SGCE, BLOC1S5, GNMT, SLC25A13, OGFOD2, ZNF197, CDKL1, EFCAB11, SPON1, ABCA1, C1QTNF2, HPN, MLXIPL, AFG2B, GALNT15, AGTPBP1, CAPRIN2, TXNRD2, MYO9B, POLR3H, ZMYM3, SMOC1, VASH1, RAPH1, ANAPC10,
RBP4, UGCG, F1RJS7_PIG, UTP25, PLSCR4, ZSCAN20, NXPE3, RCCD1, KBTBD7, STAMBPL1, NCMAP, ARMCX2, TMEM209, DENND2A, ZNF527, TCEANC2, TBC1D2B, ZNF569, MX1, FAM13A, FBF1, SERPINC1, MATN4, S100PBP, ADPRH,
NCS1, RIF1, DCHS1, CYBB, CCDC136, RASGEF1B, ZNF691, PREX2, CCDC125, MPPE1, LPCAT1, SFXN3, TMEM255A, LSM11, KALRN, DOLPP1, IL2RG, NCOA7, HIP1, DCAF4, FBXO17, ARID3A, GCNT1, SLC25A22, GNAI1,
HACL2, THSD1, LOC106510284, MAP4K2, ADAMTS12, SPINDOC, ZDHHC14, HAUS3, CSGALNACT1, ZNF618, CENPC, OGFRL1, CDC20, NGRN, HID1, TWF1, WRN, BTG3, ARL4D, FAM171A1, LOXL4, HAMP, MGAT4A, BACH2, C19orf25,
PLEKHA5, LRIF1, KCTD7, CARS2, RGS16, ZC3HAV1, TYRO3, ZSCAN26, CHST1, HCLS1, PAPOLG, PRDM15, TIAM2, ENTPD1, NBEAL2, TP53I13, GTPBP2, PHF8, HOXB2, SERPINA1, ADAMTSL3, NFKBID, MMRN1, A0A287A4T4_PIG, PHKA2,
CAPN5, MATN2, AK4, ZBTB6, PTPN9, EFCAB7, MIGA1, KCNE5, GATA2, MDFIC, SMKR1, PCNX4, CCDC85A, NDST2, GRM4, ZNF200, XYLT2, CENATAC, ZMYND8, PARS2, GRAP, ANKRD13D, GATAD1, CCM2L, EPHA2,
PLAUR, USP54, MDN1, AFAP1L1, GLB1L, FJX1, CLCA2, TMEM161B, RASAL2, MAGI1, MAGOHB, ARHGAP6, GLYCTK, COLGALT2, VPS50, EFS, HHIPL2, CCDC88A, TMEM170A, ZBTB12, ETV4, SGPL1, TCIRG1, ITPR1, TES,
QPCT, MICU3, GRAMD1B, CSPG4, ORC2, MYO1D, RERGL, MIS18BP1, ZNF280C, B3GNT2, MECOM, CBL, ZNF704, VPS13B, RECQL5, TRAPPC14, FCF1, PGAP6, SRC, SORD, CSAD, METTL25B, RMND5B, FCHSD2, CMTM5,
PARP14, SLC25A23, EIF2AK2, RERG, PARP16, HACE1, MFSD8, FNDC5, CDK7, LIPA, DDX50, MAPK8IP1, MMAB, POC1B, TMPRSS5, RUNX1T1, SULF1, ZNF329, SFXN5, CHODL, GPR17, YOD1, PMS2, DACT3, FABP1,
TMEM106A, EXOC3L1, TMEM8B, FMNL2, CDKL5, GALK2, F1RPY4_PIG, F1S1S3_PIG, PPIL4, ADM, TFB2M, CD53, DMRT2, RAI2, VSTM5, RBBP8, PSTPIP1, LOC106504195, SLC49A3, RIBC1, MUSK, INO80D, KLHL13, ANKRD42, RNF138,
SHQ1, CCDC81, PIK3R4, IQGAP2, ASPH, ANKS3, STRN, ABCA6, ZNF512, SHB, C5orf34, CNKSR2, GJC1, WWC2, TMEM14A, KIAA1328, CYB5D2, ACER1, STK26, AGK, SYCP2, BIN3, CASTOR1, SLC25A19, IGF2BP2,
WDR6, ATP11B, RDH11, EXOSC3, RHOU, SLC35E3, LBX1, PPP1R1B, IQCC, OSMR, NUDT18, AP5S1, STXBP1, TACC1, CHST3, RAB3D, RAB15, LIMD2, TTLL3, MME, PTCH1, CYP4V2, PPP4R1, DPY19L4, DSP,
DNMT1, FRMD8, TULP3, AP5B1, DKK3, SCLT1, PKN3, CCL4, I3LN83_PIG, SERTM1, HHEX, TMEM39A, ECRG4, ABCA3, TMEM68, LENG9, AACS, STARD13, CBLB, REEP2, LRRC3B, MTCL2, C8G, ING3, NAPB,
FAR2, CYB5R4, TMCC2, TLR5, HIF1AN, CHIC2, SRFBP1, CHD1L, PAPLN, QTRT2, SENP7, STRADA, LYSMD1, SLC30A4, USP18, USP46, PTPN14, COL8A1, DNPH1, PRKCH, HEMK2, NMI, RAD51B, LCP1, ZNF697,
TMEM243, TBC1D19, CEP43, CMSS1, DOCK4, NUDT17, KRT10, RABIF, CHRDL2, MRNIP, MMP19, CYP2F1, ADGRD1, CLEC1A, IKBIP, CD1D, HOGA1, PAXIP1, ZFP1, SMARCC1, EVI5, TNC, TAF4B, WDR91, OCIAD2,
ALDH18A1, COG6, ARF3, SLFNL1, THG1L, HERC4, FUOM, ZNF213, ARHGEF3, PRKCI, SPAG8, BRF2, DIAPH2, RAPGEF4, CBFA2T2, NECTIN3, SETD9, RMND1, EPHB4, P4HTM, IFIT1, KLHL6, ATXN7L1, C11orf54, GAR1,
CCL16, PPEF1, VRK3, DCUN1D4, RBMS2, PLPP6, CYB561D2, ADAMTS1, WDR70, USB1, CYB561, ADNP2, ASTN1, DUSP4, PLG

Genes annotated directly: confidence 3, Aarhus (246):
A0A286ZUD7_PIG, A0A287ATV8_PIG, A0A287AW63_PIG, A0A5G2QBT0_PIG, ABHD16A, ACO2, ACTA1, ACTN2, AGL, AK1, AMPD1, ATF3, ATF4, ATP2A1, ATP5F1A, ATP5F1B, ATP5F1D, ATP5F1E, ATP5IF1, ATP5MC1, ATP5MK, ATP5PB, ATP5PO, BCAP31, BIN1,
BNIP3, BRK1, BTF3, CA3, CACNA1S, CALM1, CALM3, CAPN3, CASQ1, CCNG1, CD63, CKMT2, CLTB, CMYA5, COL1A1, COL3A1, COX17, COX4I1, COX5A, COX5B, COX6B1, COX7A1, COX7B, COXFA4, CRAT,
CSDE1, DES, DHRS7C, EEF1A1, EEF1B2, EEF1G, EEF2, EIF1, EIF4A2, EIF4G2, EIF5A, ELL, ELOB, ENO3, F1RNZ2_PIG, F1RTU6_PIG, F1S4M2_PIG, F1SMQ1_PIG, FAM162A, FAU, FBP2, FHL1, FKBP3, FLNC, FTH1,
FTL, FXR1, FXYD7, GADL1, GAPDH, GNAS, GPD1, GPI, GYG1, HNRNPA2B1, HRC, HSP90AA1, HSPB8, IDH2, IGFN1, ILRUN, JPH1, KLHL31, KLHL41, LDB3, LDHA, LMOD2, LOC100153598, LOC100519366, LOC100524239,
LOC100524873, LOC100623742, LOC100624559, LOC100739087, LOC102163533, MACROD1, MDH2, MRPS21, MYBPC1, MYBPC2, MYBPH, MYH13, MYH7, MYH8, MYL1, MYL11, MYL2, MYL3, MYLK2, MYOM1, MYOM2, MYOT, MYOZ1, MYOZ2, NDUFA12,
NDUFA13, NDUFA3, NDUFB1, NDUFB7, NDUFB9, NDUFS5, NDUFS7, NEB, NEDD8, NFIX, NUDT3, OAZ1, OBSCN, PCBP1, PDHA1, PDLIM3, PFKM, PGAM2, PGK1, PGM1, PGP, PHKA1, PHKB, PKM, PPP1R1A,
PPP1R2, PPP1R3A, PTP4A1, PYGM, RAD23A, RAMP1, RPL10A, RPL10L, RPL11, RPL12, RPL13, RPL13A, RPL17-C18orf32, RPL19, RPL21, RPL22, RPL23A, RPL24, RPL26, RPL27, RPL30, RPL31, RPL34, RPL37A, RPL38,
RPL39, RPL4, RPL5, RPL6, RPL8, RPLP1, RPLP2, RPS11, RPS12, RPS16, RPS18, RPS20, RPS24, RPS25, RPS27, RPS27A, RPS28, RPS29, RPS3, RPS3A, RPS4X, RPS5, RPS6, RPS7, RPS8,
RPS9, SERBP1, SERF2, SH3BGR, SLC25A3, SLC25A4, SLN, SPARC, SQSTM1, SRL, SSR4, STAC3, STRADB, SUCLG1, SYNM, SYNPO2, TCAP, TECR, TIMM8B, TMEM38A, TMOD4, TMSB4X, TNNC1, TNNC2, TNNI1,
TNNT1, TOMM7, TPI1, TPM1, TPM2, TPT1, TRAPPC9, TRDN, TRIM72, TUBA8, UBB, UBXN1, UQCR10, UQCRC1, UQCRQ, VDAC1, XIRP2, YBX1, YBX3, ZNF106, ZNF706

Term: longissimus thoracis
A muscle that arises as the middle and largest division of the sacrospinalis muscle, that is attached by some of its fibers to the lumbar vertebrae, that is inserted into all the thoracic vertebrae and the lower 9 or 10 ribs, and that depresses the ribs and with the longissimus cervicis extends the spinal column and bends it to one side.
Identifier: BTO:0001651
Parent terms: part of longissimus
